# RNA polymerase II transcription regulatory region sequence-specific DNA binding

Organism: Caenorhabditis elegans
Source: Gene Ontology annotations
Aspect: molecular function
Further genes annotated only to more specific terms: 405
Evidence codes: IBA biological aspect of ancestor; IDA direct assay; IEA electronic annotation; IMP mutant phenotype; ISS sequence or structural similarity

Binding to a specific sequence of DNA that is part of a regulatory region that controls the transcription of a gene or cistron by RNA polymerase II.

Genes annotated directly (54):
- alr-1 (Homeobox ARX homolog alr-1): enables, IDA (has input lin-39) PMID:24885717; IBA
- aptf-1 (Transcription factor aptf-1): enables, ISS; IBA
- atf-2 (Transcription factor atf-2): enables, IDA (has input lin-48; occurs in excretory duct cell) PMID:16310763; IDA (has input lin-48; has input bec-1; has input lgg-1) PMID:21502138
- atf-6 (Transcription factor atf-6 homolog): enables, IDA (part of endoplasmic reticulum unfolded protein response; has input skn-1) PMID:24068940
- bed-3 (Zinc finger BED domain-containing protein 3): enables, IDA (has input lin-39) PMID:24885717
- ceh-14 (LIM/homeobox protein ceh-14): enables, IDA (has input mbr-1) PMID:22207033; IDA (has input gcy-18; has input gcy-8) PMID:25614239; IBA
- ceh-36 (Homeobox protein ceh-36): enables, IDA (has input gcy-7) PMID:19060335; IDA PMID:26341465
- ceh-63 (Homeobox protein ceh-63): enables, IDA (has input mbr-1) PMID:22207033
- ces-1 (C2H2-type domain-containing protein): enables, IDA (has input egl-1) PMID:12874127; IBA
- ces-2 (Transcription factor ces-2): enables, IDA (has input lin-48; occurs in excretory duct cell) PMID:16310763; IDA (has input lin-48; has input bec-1) PMID:21502138
- che-1 (C2H2-type domain-containing protein;Transcription factor che-1): enables, IDA (has input ceh-36; has input gcy-5) PMID:19060335
- daf-16 (Forkhead box protein O): enables, IDA PMID:19506556
- dpl-1 (Transcription factor dpl-1): contributes to, IBA
- egl-38 (Paired box protein 5 homolog): enables, IDA (has input lin-48) PMID:11532910; IDA PMID:11600704
- elt-2 (Transcription factor elt-2): enables, IDA (has input elt-2) PMID:10518545; IDA (has input pho-1) PMID:15733671; IDA (has input spl-1) PMID:15734735
- elt-3 (Transcription factor elt-3): enables, IDA PMID:21177963
- elt-6 (Transcription factor elt-6): enables, IDA (has input lin-39) PMID:24885717
- fkh-3 (Forkhead box protein fkh-3): enables, IDA PMID:22819322
- fkh-5 (Putative forkhead-related transcription factor fkh-5): enables, IDA PMID:22819322
- fos-1 (Transcription factor fos-1): enables, IDA (has input kreg-1) PMID:23437011
- hbl-1 (C2H2-type domain-containing protein;Hunchback-like protein): enables, IMP PMID:19627983; IBA; IEA
- lim-4 (LIM/homeobox protein lim-4): enables, IDA PMID:26341465; IBA; IEA
- lin-1 (ETS domain-containing protein): contributes to, IDA (has input lin-39) PMID:17466968 | enables, IDA (has input egl-1) PMID:25144461
- lin-14 (Protein lin-14): enables, IDA (has input ins-33) PMID:16314527
- lin-26 (Transcription factor lin-26): enables, IDA (has input lin-39) PMID:24885717
- lin-29 (C2H2-type domain-containing protein;Zinc finger transcription factor lin-29): enables, IDA PMID:7671813
- lin-54 (CRC domain-containing protein;Protein lin-54): enables, IDA PMID:21589891
- mab-3 (Protein male abnormal 3): enables, IDA (has input ref-1) PMID:15935777
- mec-3 (Mechanosensory protein 3): contributes to, IDA (has input mec-7; has input mec-4) PMID:9735371 | enables, IDA (has input mec-3) PMID:1361171; IBA
- mls-2 (Homeobox protein mls-2): enables, IDA (has input ceh-36) PMID:20150279; IBA
- mxl-3 (Protein mxl-3): enables, IDA (has input lipl-1; has input lipl-2; has input lipl-3) PMID:23604316
- nfi-1 (Nuclear factor I family protein): enables, IDA PMID:19584245
- nhr-23 (Nuclear hormone receptor family member nhr-23): enables, IDA PMID:9521900
- nhr-43 (Nuclear hormone receptor family member nhr-43): enables, IDA (has input lin-39) PMID:24885717
- nhr-66 (Nuclear hormone receptor family member nhr-66): enables, IMP (has input mps-2) PMID:33259792
- nhr-67 (Nuclear hormone receptor family member nhr-67): enables, IDA (has input cog-1) PMID:19641012
- pal-1 (Homeobox protein pal-1): enables, IDA (has input ced-3) PMID:17329362
- plp-1 (Transcriptional activator plp-1): enables, IEA; IBA
- plp-2 (DUF3467 domain-containing protein): enables, IEA; IBA
- pop-1 (Protein pop-1): enables, IDA PMID:10952315; IDA (has input ceh-22) PMID:16461282
- ref-2 (Zinc finger transcription factor ref-2): enables, IDA (has input ttx-3) PMID:26073017; IEA
- sea-1 (T-box transcription factor 18): enables, IDA (has input xol-1) PMID:23666922
- sem-4 (Spalt-like protein sem-4): enables, IDA (has input egl-5; has input mec-3) PMID:12835398
- sex-1 (Steroid hormone receptor family member cnr14): enables, IDA PMID:9823896
- skn-1 (BZIP domain-containing protein;Protein skinhead-1): enables, IDA (has input gcs-1) PMID:12869585; IDA (part of endoplasmic reticulum unfolded protein response; has input skn-1) PMID:24068940; IDA (has input nlg-1) PMID:24453991
- sox-2 (HMG box domain-containing protein;Transcription factor sox-2): enables, IDA PMID:26341465
- tbx-9 (T-box transcription factor tbx-9): enables, IDA (has input lin-39) PMID:24885717
- ttx-1 (Homeobox protein ttx-1): enables, IDA (has input gcy-18; has input gcy-8) PMID:25614239; IEA
- ttx-3 (LIM/homeobox protein ttx-3): enables, IDA (has input cho-1; has input mgl-1) PMID:24353061; IBA; IEA
- unc-130 (Forkhead box protein unc-130): enables, IDA PMID:22819322
- unc-3 (Transcription factor unc-3): enables, IDA (has input odr-10) PMID:16143323
- unc-86 (Transcription factor unc-86): enables, IDA (has input mec-3) PMID:10899123; IDA (has input mec-3) PMID:1361171; IDA (has input bas-1; has input tph-1) PMID:24353061; IDA (has input ceh-14) PMID:26096732; 3 more
- xbp-1 (X-box-binding protein 1): enables, IDA PMID:24068940; IBA
- ztf-17 (Zinc finger transcription factor family protein 17): enables, IDA (has input lin-39) PMID:24885717

Genes annotated directly: enables, IBA (47):
- aptf-4 (Transcription factor aptf-4)
- let-391 (C2H2-type domain-containing protein)
- unc-42 (Homeobox protein unc-42)
- hif-1 (Hypoxia-inducible factor 1;PAS domain-containing protein)
- dsc-1 (Homeobox protein dsc-1)
- hlh-13 (Helix-loop-helix protein 13)
- hlh-14 (Helix-loop-helix protein 14)
- gldi-8 (C2H2-type domain-containing protein)
- F47E1.20 (C2H2-type domain-containing protein)
- ceh-30 (Homeobox protein ceh-30)
- ceh-54 (Homeobox domain-containing protein)
- ceh-53 (Homeobox domain-containing protein)
- cdc-5L (Cell division cycle 5-like protein)
- cky-1 (PAS domain-containing protein cky-1)
- lim-6 (LIM/homeobox protein lim-6)
- scrt-1 (C2H2-type domain-containing protein)
- atf-4 (Transcription factor atf-4 homolog)
- odd-1 (Protein odd-skipped-related 1)
- hlh-10 (Helix-loop-helix protein 10)
- zip-9 (BZIP domain-containing protein)
- hlh-8 (Twist-related protein)
- ceh-17 (Homeobox protein ceh-17)
- unc-98 (Zinc finger protein unc-98)
- hnd-1 (Hand transcription factor 1)
- aptf-3 (Transcription factor AP-2 C-terminal domain-containing protein)
- unc-4 (Homeobox protein unc-4)
- snai-1 (C2H2-type domain-containing protein)
- ceh-10 (Homeobox protein ceh-10)
- aptf-2 (Transcription factor aptf-2)
- ceh-31 (Homeobox protein ceh-31)
- lin-35 (Retinoblastoma-like protein homolog lin-35)
- hlh-3 (Helix-loop-helix protein 3)
- lin-11 (Protein lin-11)
- ztf-15 (C2H2-type domain-containing protein)
- syd-9 (Zinc finger protein syd-9)
- atfs-1 (Stress activated transcription factor atfs-1)
- ceh-8 (Homeobox domain-containing protein;Homeobox protein ceh-8)
- vab-15 (Homeobox protein vab-15)
- nfx-1 (Transcriptional repressor NF-X1 homolog)
- hlh-12 (Helix-loop-helix protein hlh-12)
- ceh-44 (Homeobox protein cut-like ceh-44)
- zip-3 (Transcription factor zip-3)
- hlh-4 (Helix-loop-helix protein 4)
- ceh-45 (Homeobox domain-containing protein)
- gei-3 (HMG box domain-containing protein)
- hlh-19 (BHLH domain-containing protein)
- szy-5 (C2H2-type domain-containing protein)

Genes annotated directly: enables, IEA (4):
- ztf-14 (C2H2-type domain-containing protein)
- tra-1 (Sex-determining transformer protein 1)
- lag-1 (Suppressor of hairless protein homolog)
- mef-2 (MEF2 transcription factor homolog)

Identifier: GO:0000977
Parent terms: is a transcription cis-regulatory region binding
Child terms with annotated genes: RNA polymerase II cis-regulatory region sequence-specific DNA binding (439); RNA polymerase II core promoter sequence-specific DNA binding (3); RNA polymerase II intronic transcription regulatory region sequence-specific DNA binding (2)
